CHCHD3 (coiled-coil-helix-coiled-coil-helix domain containing 3)
Homo sapiens, ChEA3 tissue library, muscle

Content: genes co-expressed with the factor in samples of this tissue

Co-expressed genes (300):
SLC25A4, COX10, SLC25A12, CKMT2, UQCRFS1, SDHB, PDHX, COQ10A, VDAC3, FUNDC2, ANK1, GOT2, SMCO1, EPM2A, RPL3L, DUSP3, IDH2, CUTC, FAM220A, ENO3, SIRT5, CYC1, NMNAT3, NIPSNAP2, ACAT1,
TMEM38A, COQ9, RILP, MRPS18B, UBAC1, SAMM50, SUCLA2, PGAM2, DUSP13B, MYOZ3, AIMP2, UBE2D4, AKAP1, GOT1, PGM1, PLAAT1, NDUFB10, LDHD, ESRRA, WI2-1896O14.1, POPDC3, YIPF7, MYOZ1, UQCRC2, RTN4IP1,
ATPAF1, KLHL34, COQ7, SETD3, ENSA, ST3GAL3, LRRC39, HJV, DHRS7C, UQCC1, CLIC5, LSMEM1, CPT1B, SLC25A11, ADSS1, PEBP4, KCNS3, PRKCQ, PLPP7, COQ6, MPC1, KBTBD12, BTBD6, DLAT, ETFDH,
TUBA8, NDUFS3, PARVB, SFXN4, CCDC43, TCAP, PHYH, TMOD4, MACROD1, TOMM40L, RPUSD4, FBP2, KCNA7, AMIGO1, SDHA, OGDH, ECSIT, PYGM, ACADM, DUSP29, ST6GALNAC2, SGCG, NIPSNAP3B, PRADC1, COQ8A,
CASQ1, SUCLG1, DCAF11, APOBEC2, MAPK12, MRS2, ANKRD23, C22orf39, IDH3B, STAU2, TMEM143, DIS3L, ALDH5A1, PERM1, TIMM21, FEM1A, ACADS, MFN2, PRKN, FITM1, SRRD, IMPA2, DUSP28, ANKRD46, SHISA4,
CCDC28B, NDUFB9, FAM47E-STBD1, DBNDD2, ENDOG, EEF1A2, UBL4A, PKIA, ASB12, NNT, LRRC20, RPP25L, COX5B, DNAJA3, GPR157, ASB8, KCNJ11, GPD1L, PPP1R3C, HIBADH, GKAP1, CLYBL, OSBPL1A, PPM1J, MTFR1L,
MYADML2, RPP14, COQ2, DUSP26, COA8, NDUFA9, TAPT1, HSDL2, ECI2, SLC25A30, GYG1, COQ3, BAG1, MIEF2, FBXO3, GIMAP6, C3orf18, IPO13, NDUFS1, TM6SF1, SCN1B, RRAGD, QRSL1, FAF1, GRSF1,
PFKM, HADHB, CACNA2D3, ACSS2, HADH, ADHFE1, PFKFB1, ISCA1, PTGES3L, PHKA1, LTAP1, GPT, NDUFV1, MB, MECR, ILRUN, CAMK2A, DDO, EIF4E3, MRPL15, WWP1, FSD2, CAMK2G, RORC, UQCRC1,
GUCD1, MPC2, P2RY2, ACYP2, MRPS24, NGRN, DGLUCY, CHCHD4, GNPAT, ACO2, NDUFB7, ZNF41, MRPL35, DLD, NEURL1, HYAL1, CCDC69, XTBD1, MAOB, AKTIP, ANKRD40, TMLHE, ALDH1L1, CNBP, S100A1,
LMO1, MYOT, FBXL17, CEP85, NDUFAF1, C11orf71, KIF1C, SLC9A2, GAMT, UBE2D1, MSS51, PHKG1, NDUFS2, FECH, TADA2B, CUL4A, LGALSL, FAN1, LRRC2, IMMT, CIPC, MDH2, GFM1, STBD1, TRIM54,
CS, DCUN1D2, SDHD, C19orf47, AGMAT, ASB10, BTBD1, GIMAP7, NTPCR, HHATL, ZNF76, AFG3L2, SLN, SNRNP25, FXN, ASB14, LRRC14B, CNNM4, UBE2QL1, PAQR9, TCEA3, SUOX, DCAF6, RNF157, RWDD2B,
KCNJ12, ATG4D, TMEM11, NUDT8, MRPS7, NDUFA10, DEXI, NDUFB11, ALKBH5, FXYD1, TACO1, GTF3A, MAF1, PTPN3, TARS3, RET, PDK2, PANK4, PCCB, PPP1R3F, KRT8P12, RGN, ACHE, CAB39, TRAK1
